Factor: ZNF674 (zinc finger protein 674)
Species: Homo sapiens
Database: ChIP-Atlas target genes
Method: ChIP-seq peaks within 1 kb of the transcription start site, averaged over public experiments; at most 1,000 genes are listed

Genes ranked by mean peak score (1000):
NPAS4 IQSEC3 XKR7 MTRNR2L2 HTR5A RAB37 L1CAM CELSR3 MTRNR2L8 CPLX2 GLRA1 SCRT1 BARHL1 CHGB EPHA10 SCRT2 SNAP25 NTSR2 HES3 RANBP3 MAPK8IP2 STAT3 LHFPL5 CHRNB2 CCDC92B
PTPRS OGDHL CCNL1 ABCC6 CDIP1 VGF ENO1 KCNK12 HPCA PMS2 HEATR5A AIMP2 SRRM3 KATNA1 PTPRN MAP1LC3B IRF9 FBXO31 FUS UNC80 DTD2 SST POLR2J3 NPPB TINF2
LRRC37A3 UBE2Q1 SCFD1 TIGD1 EIF4E2 HBQ1 ANK1 DAD1 DNAJC6 MFF HECTD1 CHRM4 GRIA2 GCFC2 NEURL2 CTSA ACSL3 IKZF3 RNF130 DHDDS LRRC59 STK25 SRP54 SCGN CMTR2
STX16 SPOP RABGGTA SLC7A6OS RBM28 PRMT7 MED31 C17orf100 CALM1 HEMK2 GTF3C3 PUM2 H4C12 MMP24 SEZ6 TOB1 HES6 PCNA WDR43 MIPOL1 DCP1A WDR36 XRN2 ATIC PGRMC2
NOC3L PIK3R3 PET117 KAT14 HDAC4 NDUFAF5 ESF1 EIF4A3 NBPF1 EIF2B3 SLC39A3 KANSL3 ZGPAT ARFRP1 NABP1 THOC3 STMP1 ODC1 FOXQ1 BRMS1L NOP14 GRK4 ZNF84 NOL7 MED23
CACYBP ABCA3 WASHC4 STMN3 TMEM242 PPP1CB RFC1 LEMD3 RPL31 WTAP SOD2 ANKHD1-EIF4EBP3 ANKHD1 WDR35 TRIM67 NRL MIA2 DHRS4L2 SAYSD1 RSPH3 DDIT4 RPS15 RBM18 MRRF ANKAR
HSPE1-MOB4 HSPE1 HSPD1 AP5S1 CWC25 EFCAB13 DIABLO ZSWIM7 TTC19 TRMT61B RETSAT LUC7L ACAD9 TOB2 TEX261 H4C15 H4C14 MRPL40 HIRA HDAC2 PHF3 HM13 NUP153 AATF ZC3H7A
PSMD3 PGBD5 VWC2L REX1BD RANBP2 CCDC88C EVI5 EIF2S2 DNAJC11 DDX1 MAN1A1 POLE4 GPCPD1 COMMD1 CCT4 TMEM230 RAB5IF PSMD6 SLC12A5 RNMT MIMS1 C14orf119 ACIN1 TRIM44 SVOP
LATS1 MYH7B GSS YTHDF1 USP14 FAM133B NOB1 BICDL1 FAM227B DTWD1 VPS16 PCED1A SYP NT5DC1 PARK7 ZNF337 GRM1 GGACT BNIP3 TSEN54 NOMO3 NOMO2 CASKIN2 ANKRD36 ERCC6L2
TMEM181 MARCHF4 ZNF770 TMEM106B ZC3H6 SPTSSA DSN1 AAR2 NCOA5 CTNNB1 KDM8 SNX5 PDRG1 MGME1 ING5 SEZ6L2 HMGA1 ASPHD1 ANO10 ABHD5 GTF3A CHGA FOCAD RRN3 PCMTD2
NR1D1 GMDS ARFGAP3 SFT2D3 NEU4 ASNSD1 ASDURF RMND5A ARL6IP1 NFKBIA CCDC88A PCK2 ANKRD36C LDHA LAMP1 GORASP2 SNRPB2 PDE4C URGCP UBE2D4 SLC25A10 P4HA1 CTSB AIP WDR45B
UBE2D3 NME1-NME2 NME1 LMAN1 GEMIN2 DPH6 CEP135 KDM3A FAM177A1 C17orf75 ZFYVE27 RAD50 PLEKHM3 MTF2 ZC3H15 ENOSF1 TRIM37 DYNLT2 PLAG1 NOXA1 KLF11 ERMARD CHCHD7 PSMG4 PREPL
CAMKMT UGGT1 SMARCA4 NFAT5 LTV1 DCPS ABT1 ZNF280D PITHD1 KCNH1 CPQ SCAMP5 PPP1R3C NSUN5 NOL10 CRH TAMM41 NSFL1C NRSN1 GGA2 CCT2 MSL2 H4C11 FILIP1L MAP2K7
CERS6 BSN ABCB6 PTDSS1 MTERF3 MRPL39 ERN1 CSNK1A1 AFF1 NCKAP1 ESYT2 DPY19L4 SLC7A5 DCAF11 CYB5R4 ZNF783 IPO4 DTX2 SYNDIG1L POLR2C MPHOSPH10 MCEE ZCCHC7 WDSUB1 TMEM14A
TFRC NAA20 LOC110384692 COPS7B C4B_2 C4B C4A NGDN HAAO XTBD1 ARL5A MTIF2 EPB41L4B DHX40 COX18 TMEM41A CDC50A SLC38A2 EXD1 CHP1 SMARCD2 HHIPL1 CCDC85C ADI1 VDAC3
SH3YL1 MOB4 KCNB1 ACP1 UBFD1 TMEM131 OXSM NGLY1 EARS2 WASHC2C KNOP1 ITPRID2 CFL2 ZNF721 PIGG GDAP1 CCNB1 CC2D1A CAB39 BRME1 SNRPB RPLP1 ATP5F1E STX18 PIGF
PDE1C GPR78 EID2B CRIPT C8orf33 ZNF473 VRK3 UBXN4 MAT2A BAG2 ACBD6 ZNF451 NECAB3 MFSD1 DBI C2orf76 AGPS ZNF23 WIPI2 POLG G2E3 COPS8 TTC32 STK16 RPL10A
PPA2 OPA1 MDP1 GLB1L XRCC5 TPD52L2 TM9SF1 ANKRD36B AMZ2 TSPAN10 TOP1 RPL37A NPLOC4 MRPL21 IGHMBP2 TRIP4 STEAP2 CCNC C5orf24 ALMS1 ACTR3 YARS1 USP37 UQCRC1 S100PBP
RNASEH1 OPRM1 MIS18BP1 MAVS GATAD2A CNOT9 ATP5F1B ANAPC11 ALYREF ZNF644 VRK2 SRSF2 SDR39U1 MFSD11 C1orf53 ARFGEF2 TMED4 PPP1R3E PHF20 PCIF1 KDM2A H1-0 FEM1C BCL7B ZFP1
SNX27 RNF227 RDH14 POLR2D PKN2 MLH3 LRCH3 FN1 EXOSC6 COPS7A CFDP1 THNSL1 OSBPL8 NUBP1 EPM2A ACTL6B USP24 THUMPD2 SYN1 PWP1 MCU FANCL ABCF1 SLC25A21 RPS3A
PTP4A2 NFKBIZ CCDC91 RPTOR RNF149 HPS5 GZF1 GTF2H1 GJA10 TSLIG3A CDC27 ANKRD39 TIPARP RRP1B PRICKLE4 PMS1 ORMDL1 NAT10 HSF2BP FRS3 WDR74 USPL1 PPIB PKP4 MITD1
MAPRE1 HMGB1 HEXD FBXO22 ASAP1 VPS36 TRA2A POFUT1 PLAGL2 ZBTB45 PRMT5 FAM162A DUSP28 DHRS4L1 MIX23 ATP6V1B2 ANKMY1 ANAPC1 ALG1 ZNF576 ZBTB35 VPS4A THTPA SPTLC1 PLD6
IRGQ IGFBP1 GCA EFHD1 DCAF10 ASPH ZNF627 SUMF2 SMIM8 SLC35A3 POLDIP3 PDIA3 NDUFA12 MVD TMEM220 METTL8 LRP6 EFTUD2 DCAF17 CCNF DNAAF19 APOB USP42 POLR3E PGBD2
OSTM1 FOXK1 ERBIN ZNF639 TXLNA TEFM SF3A1 SCAF11 PNPT1 PLEKHG4 PKIG PHLDA1 NDUFV2 MTMR2 KDM1A CUL5 CETN3 CCDC157 ACTR5 VPS29 STX7 SLBP SCG3 RAD9B PERP
PCNX4 NDUFAB1 IFNGR1 FOXJ3 CCDC85B VSNL1 SRPK1 SLC35F5 SERP1 PRKRA PJVK PARN NSG2 LARP1 EIF2A EAPP DIP2A ZNF292 TATDN3 SRSF7 SMAD5 SLC36A4 SLC25A3 RPL38 RNF139
OARD1 NSL1 NFYA NDUFAF1 MC1R EBAG9 ANKRD46 SNX29 SMIM26 RUNDC3A RIOK2 MFAP3 MAPK8 FAM114A2 CRLS1 ZNF425 ZNF398 ZBTB49 WRNIP1 TRMT11 SIRT5 RALBP1 PYURF PIGY NOC4L
MAGEF1 LYAR KIZ HOOK1 HERC3 GTF2H2C GTF2H2 DDX51 AGK SF3A2 PMVK PLEKHJ1 METTL9 GOLGA7B EDF1 EBPL DRG2 CYP20A1 BCL2L13 ATP7B ALG11 TNIP2 TBC1D13 SMIM12 SLC35B3
SGK1 SF3B6 RPL5 PSMD7 PAQR4 FAM228B C2orf69 UVSSA TUBGCP3 TRAPPC12 TGOLN2 TARS3 SNX25 SMARCE1 NUS1 NDUFC2-KCTD14 NDUFC2 HMGCR CFAP97 CDCA7 UNC50 TMSB10 SNRPC RPL6 PTPN11
NHEJ1 MBD3 INTS12 GSTCD GMCL1 EEF2K DHRS4 COA5 TOMM34 TCAIM MRPL19 MARCHF8 UCKL1 SRP68 SLC11A2 RRM2B PIM1 PAAF1 NDUFAF4 MRPS5 MRPS34 KLHL32 H4C3 FZD5 EME2
COA4 CALM2 ZNF428 SMPDL3A SLC25A51 PPAT PAICS NME6 NDEL1 KRI1 H2BC4 H2AC6 E2F6 ZNFX1 TNFAIP3 TAF13 PXK PRPSAP1 MOK LARP1B CD302 TDP2 SH2D4A MRTFB ATF3
ACYP2 ACOT13 TMA16 TAOK2 RWDD1 RSL1D1 RPS15A RPL28 PYGB PDXDC1 MRM3 KIFC1 IFNAR1 GNPNAT1 GLOD4 FAAH CIMIP6 C2orf42 ANGPTL8 ZDHHC21 SRSF1 SNRPD1 PEDS1-UBE2V1 PEDS1 NANP
KHDC4 GOLGA4 GAPVD1 AASDH SLC44A1 POLR3B LANCL1 DNAH14 CPS1 CPPED1 VTA1 TTC3 TPBGL SPRYD4 RGPD8 RGPD5 PIGP PC NMBR MKNK2 MCOLN1 KAT6A DDX42 D2HGDH CCDC47
C1QBP AK3 YPEL1 SRSF11 SFT2D2 RMND1 PM20D2 PDS5B PANK2 MRPS15 LDAH INPP1 GTF3C4 DDX31 DCPH1 AHI1 AFF4 TTI1 TCP1 SLC38A1 SCAND1 RPRD1B PA2G4 NCOA7 N4BP2
MRPL18 MAN1B1 H3-3B FANCA ERLIN2 EIF4H DHCR24 CHD1 B4GALT7 TRMU SLC30A5 SLC25A33 PEX3 MYLIP MTCH1 CEBPA ALDOA ADAT2 SNF8 SCNN1G PDCD2 LRP2BP LONP1 KRAS GNL2
EXD2 CATSPERD ANKRD37 RAB18 PSMD12 PEBP1 NUDT16 MRPS26 LUC7L3 IDH3B IARS1 FBXO48 COX10 CEP192 BCAT1 APLF ZNF219 UBR4 UBE2V2 TUBD1 RPS6KB1 RHBDD1 MRPL58 DNAJA1 KICS2
APTX UBE2J1 SRPRB SCAF8 RBBP6 OXA1L LTN1 GMNN GDF5 FAIM EEF2KMT CNTRL CEP250 C5 C10orf88 ANTKMT ALG6 TBCCD1 SNRNP25 SLC35F6 RTRAF RBM12 POLR3K PHLDA3 NFE2L2
HBS1L G3BP2 FITM2 DPP8 CPSF1 CPNE1 BPHL BCL2L11 B3GAT2 SEH1L SEC24B RCBTB2 PPP2R3B PCBD2 ITSN2 GCN1 CRB1 AGL TMEM18 SSBP1 SP6 NRF1 NPAT NDUFS7 NBEAL1
MAP3K4 JMJD1C SACK1D EDEM2 DDX39B ATM AFG3L2 TAF3 SRSF10 SLC25A13 SEC23A RABL2B PTP4A1 KIAA1958 HOMER1 GCHFR ERCC6 DLX4 CSTF1 CCDC125 HSDL2-AS1 AURKA ANKEF1 TTLL1 TDRP
SLC39A1 SLC25A40 RAB4A NDUFA10 LONP2 LMCD1 L3MBTL1 IL1RAP GLUL ELAC1 DBF4 CYCS CREB3L4 CFAP410 ASMTL ACTN4 ABCC11 SNX17 RMDN2 RBM45 PPP1R11 PGM2 PGLS MRPL17 MARCHF7
LAMTOR5 HLCS FLYWCH1 EIF2B4 ZNG1E ZNG1C CASC3 ZNF843 ZNF780B ZFAND5 TMX4 TANK STARD3 SLC16A1 RAB32 PTPMT1 PINX1 PDE11A ITGAV ERCC5 CNPPD1 CELF1 C6orf89 ANKRD18A ADGRG6
